microRNA set: Cadm2
Species: Mus musculus
Database: miEAA, NPInter mature

microRNAs (1):
- mmu-miR-1a-3p
